Disease: Feeding difficulties in infancy
Species: Homo sapiens
Database: DisGeNET, all sources
UMLS: C2674608
Class: Finding

Score 0.1 to 0.3 (305):
ACADS, ACTA1, BIN1, AQP2, ARL3, ARSA, ARVCF, ASL, RERE, ATP5F1D, ATP7A, ATRX, KIF1A, AVPR2, BCKDHA, BCKDHB, BCS1L, BRAF, BTD, BUB1B, CASR, CHRNE, COL1A1, COL6A1, COL6A2,
COL6A3, COL11A2, COMT, CPT1A, CPT2, CREBBP, CYP11B2, DBT, DDC, DGUOK, DHCR7, DMPK, DPYS, DYRK1A, ELN, EP300, ERCC1, ERCC2, ERCC5, ERCC6, EZH2, FGFR2, FLI1, FLII, FLNA,
GABRD, GCDH, GP1BB, HADH, HLCS, HNRNPK, HSD17B4, HSPD1, HSPG2, IGF2, INSR, KRAS, LAMA2, LIFR, LRP5, MECP2, KMT2A, MOCS1, MT-CO1, MT-CO2, MT-CO3, MT-ND1, MT-ND4, MT-ND5, MT-ND6,
MTR, MT-TF, MT-TH, MT-TL1, MT-TQ, MT-TS1, MT-TS2, MT-TW, MYH3, NDUFS4, NFIX, NRAS, OCRL, OPA1, ORC1, PRDX1, PCCA, PCCB, PDE6D, PEX1, PEX6, PEX10, PEX12, PEX13, PEX14,
PMM2, PRKCSH, MAP2K1, MAP2K2, PSAP, PTPN11, PEX19, PEX2, PEX5, RAC1, RAD21, RAF1, RASA2, DPF2, REV3L, RIT1, RNF6, RPS6KA3, RRAS, RREB1, RYR1, SCN4A, SCN9A, SCNN1A, SCNN1B,
SCNN1G, SDHA, SDHB, SDHD, SH3BP2, SKI, SLC6A8, SLC16A2, SMARCA4, SMARCB1, SMARCC2, SMARCE1, SMPD1, SOS1, SOS2, SOX4, SOX11, TBX1, TCF4, TGFB1, TGFBR2, TK2, TPM2, TRPS1, TSPYL1,
HIRA, UBE3A, UFD1, KDM6A, VRK1, WFS1, PCGF2, MOGS, PAX8, KMT2D, LZTR1, SMC1A, ARID1A, COLQ, OFD1, PEX3, KCNAB2, ELP1, CASK, EED, PEX11B, SUCLA2, ST3GAL5, SMC3, AIFM1,
CRLF1, ZNHIT3, EFTUD2, PEX16, SEC24C, SEMA3E, CEP104, IFT140, KIAA0586, KIAA0753, WASHC5, DLEC1, SCO2, TSFM, APC2, TUBB3, EMG1, PIBF1, SLC9A6, DEAF1, FARS2, CLDN16, RAI1, TRAF3IP2, SRCAP,
TXNL4A, SEC63, TREX1, MRAS, RAB3GAP1, IQSEC2, POGZ, PLXND1, KATNIP, RPGRIP1L, ADNP, SUZ12, KAT6B, CLCF1, ATP6V0A2, PIGN, IL17RA, RAB3GAP2, NIPBL, SAMHD1, SIN3A, PARS2, MMACHC, AUTS2, TCTN3,
IFT172, B9D1, CCDC22, SETD2, PSAT1, MRPS16, MLXIPL, TMEM216, KCNK9, DYNC2LI1, WWOX, RETREG1, AHI1, BCOR, MKS1, PHIP, DYNC2I1, PNPO, SETD5, ASXL2, CHD7, PEX26, TRMU, MBD5, LMBRD1,
HDAC8, INPP5E, MCCC1, KIF15, ARID1B, CC2D2A, IFT80, EPG5, WDR19, PRDM16, FIGNL1, NSD1, CLEC7A, TMEM237, WNK1, CPLANE1, FKRP, TCTN1, DYNC2H1, TTC21B, CSPP1, TCTN2, PANK2, ARMC9, ASXL3,
PHF6, IL17RC, DYNC2I2, UBE3B, TMEM67, TBCK, CEP41, IL17F, SLC46A1, IRAK1BP1, A2ML1, B3GLCT, CEP120, VPS13B, MMAA, ARX, ASXL1, ARID2, ARL13B, FLCN, HYLS1, JMJD1C, NALCN, TSEN54, KANSL1,
FAM149B1, MMAB, KIF7, CISD2, SDHAF1
